Neurogenic cells, Brain
Homo sapiens, singleCellBase

Subtypes: Neurogenesis
Papers: Single cell transcriptomics identifies stem cell-derived graft composition in a model of Parkinson's disease
Tissue: Brain

Markers, PMID 32415072 (4):
- ASCL1 (achaete-scute family bHLH transcription factor 1)
- HES1 (hes family bHLH transcription factor 1)
- HES5 (hes family bHLH transcription factor 5)
- NEUROG2 (neurogenin 2)
